# THAP6 (THAP domain containing 6)

Organism: Homo sapiens
Source: ChEA3 tissue library, all tissues
Content: genes co-expressed with the factor in samples of this tissue

Co-expressed genes (300):
PCDHGA5 AC068724.1 LLNLF-187D8.1 ZNF793 AL353898.1 TCF23 TMEM213 RP11-339B9.1 RP11-153M7.3 AP006285.1 AP006285.2 GRAMD4P3 KIF6 PKD1L2 ZNF665 OLA1P3 TLCD2 RP11-307A17.2 SLC25A16 CA5A RP11-288K12.1 MCF2L2 FBXL2 AP4S1 ZBTB8B
RPS6KA5 SLC35E3 AC008565.1 XPNPEP3 ZNF826P RP11-270M14.1 TSLIG3C ZNF713 MPV17L AC073065.3 C2orf92 FAM221A HERC2P5 DAND5 RP5-1000K24.2 ARID1B CMB9-22P13.1 ZNF891 SEC22A CFAP221 ASPA HERC2P8 TRAPPC2 C2orf81 HCAR1
RP11-15G8.1 ZBTB25 LRRC37A5P ASB3 SPATA6L AC156455.2 TCEANC2 SMIM31 OPRD1 FGF13 PDE6A DCDC1 ZNF382 THUMPD1 C4orf36 KIAA1328 ZNF383 PPP5D1P UBXN2A ATP8B3 CFAP97D1 CATSPERG ZNF26 LA16C-431H6.6 TRIM73
COX18 PCDHA9 RP11-2I17.1 GALR1 WTIP METTL2B RP11-586D19.1 RP11-507M3.1 NPFFR1 NUGGC CCDC122 SLC9A4 FOXL2NB KLF2P4 RP11-455G16.1 TRIM72 PCDHGA8 AC016712.1 SLFN12L F2RL3 RP11-286N22.8 PGM5P2 FRG2 EPPIN LHFPL5
ADAMTSL3 KIAA2012 ZBTB8A ZNF519 MTND4P30 ZNF430 ZNF99 RILPL1 ZNF527 SBF2 CYB5R5 ZNF674 RNFT2 CARF POU5F2 YWHAQP5 CTD-2521M24.4 RO60 GK5 XRCC2 TAF8 GSTO2 PCDHA4 MRPL42 MORN3
PRSS40A SMIM8 IGHVII-20-3 CTC-281F24.3 ZSWIM7 ORC4 P2RX5-TAX1BP3 C17orf75 NUP42 STPG1 HELB AGO3 SEC14L6 OR7D2 FBXO27 C15orf40 AC004953.1 SNTG1 SPATA17 CFAP69 HTN1 ZKSCAN3 TOGARAM2 GABPB2 BCAS4
PAAF1 MRLN KCTD19 NXNL2 CCDC30 CRX KCNE4 ZNF835 RP11-44F14.1 IFT22 ZNF829 FAM227A CLN5 KCNMB1 GRM6 NOS1 CIBAR1P2 AC110926.4 ZDHHC15 DYNAP HINFP PLA2G4C RP11-44D5.1 ABC7-42404400C24.1 ZNF626
PLEKHD1 IZUMO2 USHBP1 TMEM212 BCL2L14 RP11-229P13.2 ZNF169 SAG LRCH3 GAN ZNF286B CCNB3P1 FBXO48 RPP14 LDHAL6CP SUGT1 DRC8 MARVELD2 RP11-231P20.2 ADGRD2 TRMT10B RP4-701O16.5 GNRHR2 TEX35 TPH2
EFCAB11 CSPG4P12 TMEM236 ACOT11 RP11-617J18.1 CNR2 MPLKIP KCNV1 LINC02210 CCDC169 LRRC36 POLN OR8S1 USP8 SLC26A8 MMS22L CHAF1B C1orf167 EXD1 ZNF431 ZNF566 TOR1AIP2 CYSLTR1 RP11-111M22.2 CYLC2
GPR137C ZNF675 ABCA9 KB-1980E6.2 IFT81 SEPTIN14 GEMIN6 RAD51D GPR155 USP9YP3 ACBD7 CFAP92 ZNF814 PDZD7 ZNF37A DMAC2L PCDHB1 HTN3 MARCKSL1P2 ALG11 TMPRSS11BNL SCRG1 OPA3 CCDC38 CRYBB2P1
NCMAP ZNF347 OPHN1 ZNF570 TCEANC ZNF264 RP11-74M13.4 EFCAB6 LRRC57 MANSC1 ATP1A4 PRKN CMC2 CATSPER2 ZNF785 GTF2IP7 RPAP2 TMEM192 CEACAM22P RSPH3 TCAF2 SEC14L4 ELOVL6 MTFMT INTU
TMEM266 ZNF774 UGGT2 FRK C5AR2 ZNF556 ETFBKMT PDE4C ZNF470 AL365202.1 HYPK ZNF8 STMP1 RAD51C AP002962.1 TEX9 MDM4 DISP2 RPLP0P2 ASB18 LYRM2 ZNF613 ZNF557 TMEM68 AC092933.4
